Organism: Mus musculus
Source: MSigDB 2026.2.Mm, Mammalian Phenotype Ontology

Members (29):
- Drd1 (dopamine receptor D1)
- Cckbr (cholecystokinin B receptor)
- Grk6 (G protein-coupled receptor kinase 6)
- Drd4 (dopamine receptor D4)
- Gprasp1 (G protein-coupled receptor associated sorting protein 1)
- Aqp4 (aquaporin 4)
- Grm5 (glutamate receptor, metabotropic 5)
- Cd81 (CD81 antigen)
- Per2 (period circadian clock 2)
- Slc17a8 (solute carrier family 17 (sodium-dependent inorganic phosphate cotransporter), member 8)
- Lmo4 (LIM domain only 4)
- Adgrl3 (adhesion G protein-coupled receptor L3)
- Serpina6 (serine (or cysteine) peptidase inhibitor, clade A, member 6)
- Ppp1r9b (protein phosphatase 1, regulatory subunit 9B)
- Homer1 (homer scaffolding protein 1)
- Ppp1r1b (protein phosphatase 1, regulatory inhibitor subunit 1B)
- Ppp1r9a (protein phosphatase 1, regulatory subunit 9A)
- Gprin3 (GPRIN family member 3)
- Slc18a2 (solute carrier family 18 (vesicular monoamine), member 2)
- Oprm1 (opioid receptor, mu 1)
- Dlg4 (discs large MAGUK scaffold protein 4)
- Gnaz (guanine nucleotide binding protein, alpha z subunit)
- Cyfip2 (cytoplasmic FMR1 interacting protein 2)
- Slc6a2 (solute carrier family 6 (neurotransmitter transporter, noradrenalin), member 2)
- Rps6ka5 (ribosomal protein S6 kinase A5)
- Nacc1 (nucleus accumbens associated 1, BEN and BTB (POZ) domain containing)
- Clock (clock circadian regulator)
- Psmc5 (protease (prosome, macropain) 26S subunit, ATPase 5)
- Homer2 (homer scaffolding protein 2)

Gene set: MP_ABNORMAL_BEHAVIORAL_RESPONSE_TO_COCAINE
any anomaly in the behavioral response induced by cocaine, such as induced hyperactivity or stereotypic behavior
Exact source: MP:0020158
